Staphylococcus hyicus: curated Gene Ontology annotations
Source: UniProt-GOA
Evidence codes: IDA direct assay

extracellular region (cellular component, GO:0005576)
- shpI (Neutral metalloprotease ShpI): located in, IDA PMID:8121397
- lip (Lipase): located in, IDA PMID:2611229

lipid catabolic process (biological process, GO:0016042)
- lip: involved in, IDA PMID:2611229

phosphatidylcholine catabolic process (biological process, GO:0034638)
- lip: involved in, IDA PMID:2611229

triglyceride catabolic process (biological process, GO:0019433)
- lip: involved in, IDA PMID:2611229

calcium ion binding (molecular function, GO:0005509)
- lip: enables, IDA PMID:17582438

glycerophospholipase activity (molecular function, GO:0004620)
- lip: enables, IDA PMID:2611229

glycerophospholipid phospholipase A1 activity (molecular function, GO:0008970)
- lip: enables, IDA PMID:2611229

metalloendopeptidase activity (molecular function, GO:0004222)
- shpI: enables, IDA PMID:8121397

triacylglycerol lipase activity (molecular function, GO:0004806)
- lip: enables, IDA PMID:2611229

zinc ion binding (molecular function, GO:0008270)
- shpI: enables, IDA PMID:8121397
